Organism: Homo sapiens
Source: Gene Ontology annotations
Aspect: biological process
Evidence codes: IDA direct assay; ISS sequence or structural similarity

Genes annotated directly (4):
- CNTF (ciliary neurotrophic factor): involved in, IDA PMID:31932351
- CNTFR (ciliary neurotrophic factor receptor): involved in, IDA PMID:31932351
- GDPD2 (glycerophosphodiester phosphodiesterase domain containing 2): involved in, IDA PMID:31932351
- SIRT2 (sirtuin 2): involved in, ISS

GO term: negative regulation of oligodendrocyte progenitor proliferation
Any process that stops or decreases the rate or extent of oligodendrocyte progenitor proliferation.
Identifier: GO:0070446
Synonyms: negative regulation of oligodendrocyte precursor proliferation
Parent terms: is a negative regulation of gliogenesis; is a regulation of oligodendrocyte progenitor proliferation; is a negative regulation of neural precursor cell proliferation
Regulates: negatively regulates oligodendrocyte progenitor proliferation
